Gene list: Response to Alcohol (GO:0097305)
Species: Homo sapiens
Database: Enrichr library GO Biological Process 2026
Set type: genes annotated to a Gene Ontology biological process
Resource: http://www.geneontology.org/

Genes (30):
- GRIN2B (glutamate ionotropic receptor NMDA type subunit 2B)
- GNAI1 (G protein subunit alpha i1)
- TGFBR2 (transforming growth factor beta receptor 2)
- TGFBR3 (transforming growth factor beta receptor 3)
- CHRNB2 (cholinergic receptor nicotinic beta 2 subunit)
- GHR (growth hormone receptor)
- GNAQ (G protein subunit alpha q)
- SOD1 (superoxide dismutase 1)
- CCR5 (C-C motif chemokine receptor 5)
- DRD3 (dopamine receptor D3)
- TH (tyrosine hydroxylase)
- SDF4 (stromal cell derived factor 4)
- PTGER4 (prostaglandin E receptor 4)
- ADH7 (alcohol dehydrogenase 7 (class IV), mu or sigma polypeptide)
- ABCA2 (ATP binding cassette subfamily A member 2)
- CSN1S1 (casein alpha s1)
- GNAS (GNAS complex locus)
- SMAD2 (SMAD family member 2)
- TGFB1 (transforming growth factor beta 1)
- CCL3 (C-C motif chemokine ligand 3)
- SLIT3 (slit guidance ligand 3)
- SLIT2 (slit guidance ligand 2)
- TGFBR1 (transforming growth factor beta receptor 1)
- PMVK (phosphomevalonate kinase)
- GOT2 (glutamic-oxaloacetic transaminase 2)
- GRIN3A (glutamate ionotropic receptor NMDA type subunit 3A)
- PTGER1 (prostaglandin E receptor 1)
- GLRA1 (glycine receptor alpha 1)
- GRIN2A (glutamate ionotropic receptor NMDA type subunit 2A)
- GRIN1 (glutamate ionotropic receptor NMDA type subunit 1)
